Gene list: GOBP_NEGATIVE_REGULATION_OF_LEUKOCYTE_APOPTOTIC_PROCESS
Species: Mus musculus
Database: MSigDB 2026.2.Mm, GO biological process
Description: negative regulation of leukocyte apoptotic process
Exact source: GO:2000107

Members (74):
Pnp, Ccr5, Hsh2d, Fcer1g, Bmp4, Mir18b, Ptcra, St6gal1, Rorc, Cd74, Ccr7, Il3, Arg2, Mir93, Tnfsf4, St3gal1, Bcl10, Ccl5, Fcmr, Nod2, Stat5a, Bcl2a1a, Jak3, Ido1, Ccl21a,
Cd44, Mir92-2, Ccl21b, Tnfrsf4, Hcls1, Kitl, Vhl, Il7r, Gas6, Efna1, Ormdl3, Selenos, Ada, Rag1, Dock8, Slc46a2, Axl, Sval2, Mif, Mir106b, Mertk, Aurkb, Cxcr2, Cd27, Itpkb,
Hif1a, Il18, Gpam, Ccl19, Prkcq, Il2, Irs2, Noc2l, Mir363, Mir19b-2, Tsc22d3, Mir20b, Cxcl12, Mir19b-1, Slc39a10, Mir106a, Serpinb9, Foxp1, Fadd, Mir92-1, Ghsr, Fcgr2b, Pip, Blm
